retrograde trans-synaptic signaling by endocannabinoid
Sus scrofa, Gene Ontology annotations

Cell-cell signaling from postsynapse to presynapse, across the synaptic cleft, mediated by an endocannabinoid ligand.

Identifier: GO:0098921
Parent terms: is a retrograde trans-synaptic signaling by lipid; is a trans-synaptic signaling by endocannabinoid
Aspect: biological process
Evidence codes: IBA biological aspect of ancestor; IEA electronic annotation

Genes annotated directly (2):
- DAGLA (diacylglycerol lipase alpha): involved in, IBA; IEA
- CNR1 (cannabinoid receptor 1): involved in, IEA
